ADH1A
Homo sapiens, miEAA, NPInter mature

microRNAs (17):
hsa-miR-19a-3p hsa-miR-4270 hsa-miR-26b-3p hsa-miR-19b-1-5p hsa-miR-3139 hsa-miR-485-3p hsa-miR-877-3p hsa-miR-367-3p hsa-miR-96-3p hsa-miR-632 hsa-miR-570-3p hsa-miR-135b-3p hsa-miR-654-3p hsa-miR-3132 hsa-miR-3162-5p hsa-miR-4288 hsa-miR-409-3p
